Set: asic2
Organism: Homo sapiens
Source: Harmonizome dataset GeneRIF Biological Term Annotations
Set type: biological term
Association: gene-biological term associations from literature-supported statements describing functions of genes
Measurement: association by literature curation
acid sensing (proton gated) ion channel 2. This gene encodes a member of the degenerin/epithelial sodium channel (DEG/ENaC) superfamily. The members of this family are amiloride-sensitive sodium channels that contain intracellular N and C termini, 2 hydrophobic transmembrane regions, and a large extracellular loop, which has many cysteine residues with conserved spacing. The member encoded by this gene may play a role in neurotransmission. In addition, a heteromeric association between this member and acid-sensing (proton-gated) ion channel 3 has been observed to co-assemble into proton-gated channels sensitive to gadolinium. Alternative splicing has been observed at this locus and two variants, encoding distinct isoforms, have been identified. [provided by RefSeq, Feb 2012] (NCBI Entrez Gene Database, 40)

Genes (4):
- ASIC1 (acid sensing ion channel subunit 1)
- ASIC2 (acid sensing ion channel subunit 2)
- ASIC3 (acid sensing ion channel subunit 3)
- HSPA8 (heat shock protein family A (Hsp70) member 8)
